# large intestinal transit

Organism: Gallus gallus
Source: Gene Ontology annotations
Aspect: biological process
Evidence codes: IEA electronic annotation

Migration of ingested material along the length of the large intestine.

Genes annotated directly (1):
- HTR4 (5-hydroxytryptamine receptor 4): involved in, IEA

Identifier: GO:0120056
Synonyms: colon transit; colonic transit; large bowel transit; large intestine transit
Parent terms: is a intestinal motility
